microRNA set: intermediate filament-based process (GO:0045103)
Species: Rattus norvegicus
Database: miEAA, GO Annotations indirect mature

microRNAs (13):
- rno-let-7a-5p
- rno-let-7b-5p
- rno-let-7c-5p
- rno-let-7d-3p
- rno-let-7i-5p
- rno-miR-129-5p
- rno-miR-138-5p
- rno-miR-185-5p
- rno-miR-223-3p
- rno-miR-320-3p
- rno-miR-378a-5p
- rno-miR-382-5p
- rno-miR-92a-3p
